regulation of mitotic spindle elongation
Candida albicans SC5314, Gene Ontology annotations

Any process that modulates the frequency, rate or extent of the cell cycle process in which the distance is lengthened between poles of the mitotic spindle.

Identifier: GO:0032888
Parent terms: is a regulation of spindle elongation; part of regulation of mitotic sister chromatid segregation
Regulates: regulates mitotic spindle elongation
Child terms with annotated genes: regulation of mitotic spindle elongation (spindle phase three) (1); negative regulation of mitotic spindle elongation (1); positive regulation of mitotic spindle elongation (2)
Aspect: biological process
Evidence codes: IEA electronic annotation; IMP mutant phenotype; IPI physical interaction

Genes annotated directly (3):
- ESP1 (separase): acts upstream of or within, IMP PMID:31411946
- EIP1: acts upstream of or within, IPI with CGD:CAL0000192671 PMID:31411946
- CAALFM_C702780WA (Ran guanyl-nucleotide exchange factor): acts upstream of or within, IEA

Further genes annotated to more specific terms (4):
- CDC14 (phosphoprotein phosphatase)
- VIP1
- CDC28 (cyclin-dependent serine/threonine-protein kinase)
- DBF2 (serine/threonine-protein kinase)
